Thoracolumbar Kyphosis
Homo sapiens, Harmonizome dataset DisGeNET Gene-Disease Associations

Hyperconvexity of the thoracolumbar spine producing a rounded or humped appearance. (Human Phenotype Ontology, HP_0005619)

Link: https://www.disgenet.org/browser/0/1/0/C1855418
Set type: disease
Association: gene-disease associations curated from genetic association studies
Measurement: genetic association by data aggregation from genome-wide association and other genetic association studies

Genes (12):
AMER1, CD6, FLNB, GUSB, HLA-B, IDUA, MAN2B1, MPEG1, NPR2, PDCD1, RPS27, TTK
